Organism: Homo sapiens
Source: Harmonizome dataset DISEASES Curated Gene-Disease Association Evidence Scores
Set type: disease
Association: gene-disease associations by integrating evidence from manual literature curation
Measurement: association by literature curation

Genes (8):
ABCA1, APOA1, APOB, APOBR, CETP, LDLRAP1, LPA, RSAD2

Gene set: arteriosclerosis
An artery disease that is characterized by a thickening and hardening of arterial walls in the arteries. (Human Disease Ontology, DOID_2349)
